Organism: Rattus norvegicus
Source: miEAA, GO Annotations indirect mature

microRNAs (12):
rno-miR-216a-5p, rno-miR-21-5p, rno-miR-144-3p, rno-miR-1-3p, rno-miR-351-5p, rno-miR-26a-5p, rno-miR-212-3p, rno-miR-132-3p, rno-miR-206-3p, rno-miR-21-3p, rno-miR-26b-5p, rno-miR-320-3p

microRNA set: prostate gland growth (GO:0060736)
